Pathway: L-glutamate degradation to 4-aminobutanoate
Species: Saccharomyces cerevisiae
Database: YeastCyc, ConsensusPathDB

Genes (1):
- GAD1 (glutamate decarboxylase GAD1)
